GO term: quinolinate biosynthetic process
Species: Arabidopsis thaliana
Database: Gene Ontology annotations
Description: The chemical reactions and pathways resulting in the formation of quinolinate, the anion of quinolinic acid, also known as 2,3-pyridinedicarboxylic acid.
Identifier: GO:0019805
Synonyms: quinolinate anabolism; quinolinate biosynthesis; quinolinate formation; quinolinate synthesis
Parent terms: is a dicarboxylic acid biosynthetic process; is a quinolinate metabolic process; is a pyridine-containing compound biosynthetic process
Aspect: biological process
Evidence codes: IEA electronic annotation

Genes annotated directly (1):
- QS (quinolinate synthase): involved in, IEA
